Organism: Homo sapiens
Source: ChEA3 tissue library, all tissues
Content: genes co-expressed with the factor in samples of this tissue

Co-expressed genes (300):
IKZF1, ITK, CD6, CD5, CD28, CYTIP, CYLD, TCF7, PRKCH, RASGRP2, ETS1, TMC8, CELF2, PTPRC, JAK3, GVINP1, RASAL3, SPOCK2, CCDC88C, RASSF5, ZAP70, ARAP2, DOCK10, TPT1, UBASH3A,
NLRC5, HECA, ARHGEF6, THEMIS, CD96, PDE7A, GPR174, PIK3IP1, LCP2, WIPF1, TRBV10-3, ARHGAP30, ARHGAP4, AKNA, NLRC3, DOCK8, MAP3K1, PARVG, KIF21B, NLRP1, RCSD1, CCR4, SLC12A6, ARHGAP45, FLT3LG,
CARMIL2, DEF6, RNF125, CD3E, CD247, APBB1IP, TRAV2, DGKA, KCNAB2, IL16, CYTH1, TAGAP, RBL2, LEF1, EVL, ARHGEF1, CTB-133G6.1, ACAP1, DOCK2, DOCK11, TRAF3IP3, PDE3B, STAT5B, BCL11B, MBNL1,
STK4, RIPOR2, P2RY8, CAMK4, KLF13, CYFIP2, RAPGEF6, RASGRP1, IL7R, DENND1C, ITGAL, SEMA4D, FMNL1, RESF1, ITGA4, ATM, PAG1, ZNF831, PNOC, PIK3CD, CD7, C11orf21, MED13L, FLT3, NCKAP1L,
TRAV38-2DV8, FYN, SUN2, EMB, ZBED2, RCAN3, HIVEP2, ANKRD44, ARRDC2, LCP1, ZC3H4, TRAT1, SH2D1A, RP11-959F10.5, ATP8A1, TNFRSF25, RASA3, PIK3CG, CERKL, TRAV20, SSH2, IPCEF1, HMGB3P24, RP11-686D22.10, TBC1D10C,
TESPA1, HCLS1, MYCBP2, CARD11, EEIG1, KAT6A, GIMAP5, CACNA1I, CNOT6L, JUND, CD53, MLLT6, BTG1, RYR3, INPP4A, LRRC8C, CORO1A, DYRK2, GRK2, CTD-2207O23.3, SELL, KLF2, TMC6, MARF1, FYB1,
CARD8, GOLGA8N, BTG2, ITPKB, PGGHG, CNTRL, MFNG, CCR12P, RHOH, RAC2, KHDC1, SNRK, GPRIN3, UBA7, CDC42SE2, PRDM8, AC013264.1, ARHGAP25, MYO1G, SPN, SEPTIN6, CHMP7, BTN3A1, TNFRSF4, PRKCQ,
TXNIP, PLCB2, TAPT1, PTK2B, ANKIB1, PPP1R16B, PUS7L, ZBTB44, ARMH1, PARP8, CD164, SASH3, SPATA13, EVI2A, GIMAP1, CLEC2D, CDKN1B, LAT, LNPEP, PRKCB, KDM2A, GZMM, GPSM3, LIMD2, PSTPIP1,
NFATC2, ATXN7, OGT, CCDC88B, AC007272.3, KLF12, NOP53, EGR2, ARHGAP15, RUNX3, IL2RA, MYB, CDC42SE1, ELF1, TRABD2A, PIK3R1, RP11-402J7.2, BICRAL, BICDL1, MTND2P9, FAM78A, HSH2D, DNAH1, MEF2D, ERAP2,
INPP5D, RASSF2, IL17RA, GPR155, TRBVB, PTPN4, PAXBP1, PSD4, SESN3, TRIM22, HERC1, BACH2, CREBBP, LDLRAD4, EIF4E3, SYNE3, FGD3, CORO7, ADCY7, ABC13-47488600E17.1, LYST, TNFAIP8, MDM4, DYRK1A, PER1,
PCED1B, TXK, HNRNPA3P8, DENND4B, BCL2, LRCH4, IRF1, FOXP3, RP11-75L1.2, RUNX1, CREBRF, DDX17, GIMAP1-GIMAP5, TRBC2, S1PR1, SMAP2, RICTOR, BTN3A3, FAM107B, CLK4, TRAC, STK17B, IL17F, TCP11L2, ARHGAP9,
KDM7A, ATP2A3, SEPTIN1, NR2C2, SARAF, ITSN2, TARBP1, ZBTB18, TMEM63A, HOPX, LRRFIP1, SORL1, ARID5A, IL2RG, S100Z, GIMAP6, CCDC69, ELMO1, PPTC7, CXCR4, KAT2B, VPS13C, NRXN3, TNFRSF9, PTGER4

Transcription factor: SATB1 (SATB homeobox 1)
